Gene list: METTL14-DT
Species: Homo sapiens
Database: Enrichr library lncHUB lncRNA Co-Expression
Set type: genes whose expression correlates most with the named gene across public RNA-seq samples
Resource: https://amp.pharm.mssm.edu/lnchub/

Genes (100):
SMIM45, KPNA5, B4GAT1, GRIK2, RNF112, LRRTM2, USP11, TUB, GRID1, ZNF559-ZNF177, TTBK2, LHFPL4, KIAA0408, DDX25, B3GAT1, PPP1R3E, VN1R1, WDR17, PGBD4, KIF3A, ZNF540, ZNF177, TMEM151B, BEX1, MYT1,
NAP1L5, GPR162, CDKL3, YPEL4, ADAM22, BEX4, APBB1, MORN4, SERP2, ICA1L, RUFY3, SCD5, ATCAY, POU6F1, PDZD4, AP3B2, GPR158, ARMCX4, JPH4, KLHDC1, TCEAL2, ACTL6B, TSPAN7, ASTN1, APC2,
TUBGCP4, NALCN, BBS2, PHYHIPL, ZDHHC17, SV2A, IGIP, CRTC1, NALF1, ADGRB3, MAST1, TRIM23, GPR173, EPM2AIP1, RIC3, ARHGEF9, ZFP2, UNC79, DPP6, PCDHGB5, SEZ6L, LASP1NB, REEP2, SLC7A14, CDS2,
CELF6, SCG3, UNC80, TSPYL4, GNAO1, PCDHGB4, DNAJC18, CLASP2, SLAIN1, LRRC4C, NRXN2, ZNF25, TSC1, SCAMP5, SCRT1, NAP1L3, ZDHHC22, ACSL6, ABAT, CARF, CACNG2, ZMAT1, RAB39B, SLC22A17, DNER
